Organism: Homo sapiens
Source: Enrichr library lncHUB lncRNA Co-Expression
Set type: genes whose expression correlates most with the named gene across public RNA-seq samples
Resource: https://amp.pharm.mssm.edu/lnchub/

Genes (100):
- DRD2 (dopamine receptor D2)
- FAM163B (family with sequence similarity 163 member B)
- EPHA8 (EPH receptor A8)
- TBX20 (T-box transcription factor 20)
- SEZ6L2 (seizure related 6 homolog like 2)
- TMX4 (thioredoxin related transmembrane protein 4)
- FAIM2 (Fas apoptotic inhibitory molecule 2)
- DUSP26 (dual specificity phosphatase 26)
- SCG2 (secretogranin II)
- SLC6A2 (solute carrier family 6 member 2)
- CACNA2D3 (calcium voltage-gated channel auxiliary subunit alpha2delta 3)
- HCN1 (hyperpolarization activated cyclic nucleotide gated potassium channel 1)
- BSCL2 (BSCL2 lipid droplet biogenesis associated, seipin)
- TMIE (transmembrane inner ear)
- TUB (TUB bipartite transcription factor)
- APLP1 (amyloid beta precursor like protein 1)
- TERF2IP (TERF2 interacting protein)
- PHOX2A (paired like homeobox 2A)
- HAND2 (heart and neural crest derivatives expressed 2)
- DLK1 (delta like non-canonical Notch ligand 1)
- ST8SIA3 (ST8 alpha-N-acetyl-neuraminide alpha-2,8-sialyltransferase 3)
- PRLHR (prolactin releasing hormone receptor)
- CHGA (chromogranin A)
- TMOD1 (tropomodulin 1)
- INSRR (insulin receptor related receptor)
- CAMK4 (calcium/calmodulin dependent protein kinase IV)
- KCNG4 (potassium voltage-gated channel modifier subfamily G member 4)
- OPRM1 (opioid receptor mu 1)
- TAGLN3 (transgelin 3)
- PTPRN (protein tyrosine phosphatase receptor type N)
- SCN3B (sodium voltage-gated channel beta subunit 3)
- ATP1A3 (ATPase Na+/K+ transporting subunit alpha 3)
- SPOCK3 (SPARC (osteonectin), cwcv and kazal like domains proteoglycan 3)
- AKAIN1 (A-kinase anchor inhibitor 1)
- TTC8 (tetratricopeptide repeat domain 8)
- DKK3 (dickkopf Wnt signaling pathway inhibitor 3)
- FAM163A (family with sequence similarity 163 member A)
- CHRNA3 (cholinergic receptor nicotinic alpha 3 subunit)
- DDC (dopa decarboxylase)
- DRGX (dorsal root ganglia homeobox)
- CELF3 (CUGBP Elav-like family member 3)
- RIPPLY2 (ripply transcriptional repressor 2)
- MAB21L2 (mab-21 like 2)
- SLC24A2 (solute carrier family 24 member 2)
- STMN2 (stathmin 2)
- HTATSF1 (HIV-1 Tat specific factor 1)
- CHRNB4 (cholinergic receptor nicotinic beta 4 subunit)
- SCG5 (secretogranin V)
- INA (internexin neuronal intermediate filament protein alpha)
- NTRK1 (neurotrophic receptor tyrosine kinase 1)
- DISP2 (dispatched RND transporter family member 2)
- KCNH5 (potassium voltage-gated channel subfamily H member 5)
- DGKK (diacylglycerol kinase kappa)
- KCNQ2 (potassium voltage-gated channel subfamily Q member 2)
- TPBGL (trophoblast glycoprotein like)
- DYNC1I1 (dynein cytoplasmic 1 intermediate chain 1)
- CPLX2 (complexin 2)
- SYT2 (synaptotagmin 2)
- RIMBP2 (RIMS binding protein 2)
- TCEAL6 (transcription elongation factor A like 6)
- GNG4 (G protein subunit gamma 4)
- RET (ret proto-oncogene)
- CELF4 (CUGBP Elav-like family member 4)
- MARCHF11 (membrane associated ring-CH-type finger 11)
- CHGB (chromogranin B)
- JAKMIP1 (janus kinase and microtubule interacting protein 1)
- TH (tyrosine hydroxylase)
- CYB561 (cytochrome b561)
- UNC5A (unc-5 netrin receptor A)
- TMEM130 (transmembrane protein 130)
- GPR22 (G protein-coupled receptor 22)
- TMEM179 (transmembrane protein 179)
- TCEAL7 (transcription elongation factor A like 7)
- CACNA1B (calcium voltage-gated channel subunit alpha1 B)
- PENK (proenkephalin)
- SKOR1 (SKI family transcriptional corepressor 1)
- PLCXD3 (phosphatidylinositol specific phospholipase C X domain containing 3)
- PTPRN2 (protein tyrosine phosphatase receptor type N2)
- MAB21L1 (mab-21 like 1)
- MRAP2 (melanocortin 2 receptor accessory protein 2)
- ADGRA1 (adhesion G protein-coupled receptor A1)
- VWA5B2 (von Willebrand factor A domain containing 5B2)
- PHOX2B (paired like homeobox 2B)
- SYP (synaptophysin)
- HNRNPUL2-BSCL2 (HNRNPUL2-BSCL2 readthrough (NMD candidate))
- PAK3 (p21 (RAC1) activated kinase 3)
- RAB3C (RAB3C, member RAS oncogene family)
- DBH (dopamine beta-hydroxylase)
- TSTD2 (thiosulfate sulfurtransferase like domain containing 2)
- CFAP20 (cilia and flagella associated protein 20)
- L1CAM (L1 cell adhesion molecule)
- SHF (Src homology 2 domain containing F)
- RGS5 (regulator of G protein signaling 5)
- SYT4 (synaptotagmin 4)
- GCH1 (GTP cyclohydrolase 1)
- TLX2 (T cell leukemia homeobox 2)
- CDK5R2 (cyclin dependent kinase 5 regulatory subunit 2)
- BEGAIN (brain enriched guanylate kinase associated)
- PRCD (photoreceptor disc component)
- HAND1 (heart and neural crest derivatives expressed 1)

Gene list: LINC02623
